TG(20:4(5Z,8Z,11Z,14Z)/18:0/20:4(8Z,11Z,14Z,17Z))
Homo sapiens, Harmonizome dataset HMDB Metabolites of Enzymes

Link: http://www.hmdb.ca/metabolites/HMDB54051
Set type: metabolite
Association: protein-metabolite associations by manual literature curation
Measurement: association by literature curation

Genes (34):
- APOA1 (apolipoprotein A1)
- APOA4 (apolipoprotein A4)
- APOA5 (apolipoprotein A5)
- APOB (apolipoprotein B)
- APOC3 (apolipoprotein C3)
- APOE (apolipoprotein E)
- CD36 (CD36 molecule (CD36 blood group))
- CEL (carboxyl ester lipase)
- CES1 (carboxylesterase 1)
- CETP (cholesteryl ester transfer protein)
- CPT1A (carnitine palmitoyltransferase 1A)
- CPT1B (carnitine palmitoyltransferase 1B)
- CPT2 (carnitine palmitoyltransferase 2)
- DGAT1 (diacylglycerol O-acyltransferase 1)
- DGAT2 (diacylglycerol O-acyltransferase 2)
- LIPA (lipase A, lysosomal acid type)
- LIPC (lipase C, hepatic type)
- LIPE (lipase E, hormone sensitive type)
- LIPF (lipase F, gastric type)
- LIPG (lipase G, endothelial type)
- LPL (lipoprotein lipase)
- MGLL (monoglyceride lipase)
- MOGAT1 (monoacylglycerol O-acyltransferase 1)
- MOGAT2 (monoacylglycerol O-acyltransferase 2)
- MOGAT3 (monoacylglycerol O-acyltransferase 3)
- MTTP (microsomal triglyceride transfer protein)
- P4HB (prolyl 4-hydroxylase subunit beta)
- PLB1 (phospholipase B1)
- PNLIP (pancreatic lipase)
- PNLIPRP1 (pancreatic lipase related protein 1)
- PNLIPRP2 (pancreatic lipase related protein 2 (gene/pseudogene))
- PNPLA3 (patatin like domain 3, 1-acylglycerol-3-phosphate O-acyltransferase)
- PNPLA4 (patatin like domain 4, phospholipase and triacylglycerol lipase)
- SLC27A1 (solute carrier family 27 member 1)
